# negative regulation of signal transduction (GO:0009968)

Organism: Caenorhabditis elegans
Source: WormEnrichr library GO Biological Process AutoRIF
Set type: genes linked to the term through PubMed papers that mention both

Genes (116):
dsh-2 daf-7 unc-101 rsa-2 ced-10 pek-1 tir-1 unc-2 fos-1 sma-6 gld-1 kgb-1 daf-8 hlh-6 mpk-1 odr-1 puf-5 ced-4 crh-1 let-60 egl-1 nipi-3 mig-5 sacy-1 gck-3
egl-4 gap-3 dop-1 akt-2 rpm-1 dat-1 vhp-1 hlh-30 lig-4 atf-6 cdt-1 cul-4 ckk-1 pac-1 hcf-1 lin-3 fsn-1 lin-45 dop-3 cav-2 gcy-33 fasn-1 unc-5 xbp-1 ins-11
cmk-1 twk-1 wrm-1 sma-4 agef-1 hsp-6 sys-1 zfp-1 daf-1 cebp-1 F46C5.9 ced-9 eat-4 rde-4 skn-1 mom-5 rgs-3 gcy-27 amx-2 rbg-3 akt-1 ocr-2 shc-1 sma-9 unc-13
apr-1 dbl-1 spr-1 egl-5 egl-17 gap-1 sem-5 inx-19 let-23 age-1 daf-2 egl-19 nlp-29 puf-3 daf-14 unc-73 glr-1 cdt-2 hsp-4 mig-2 gcy-34 pdk-1 slo-2 cav-1 rab-3
daf-16 ced-3 arf-1 lin-12 daf-4 egl-43 osm-9 bkip-1 sgk-1 ddb-1 rho-1 rgs-2 swsn-4 daf-3 gap-2 unc-6
